Organism: Homo sapiens
Source: Harmonizome dataset GWASdb SNP-Phenotype Associations
Set type: phenotype
Association: gene-phenotype associations by manual GWAS curation
Measurement: genetic association by data aggregation from genome-wide association and other genetic association studies

Genes (27):
G6PC2 MTNR1B GCKR ADCY5 COBLL1 MADD FADS1 CRY2 SLC2A2 GLIS3 SLC30A8 IGF1 PDGFC TCF7L2 PEPD PPARG SYN2 AKAP6 SPAG16 SULF1 CLSTN2 ARHGEF7 PTCHD3 SNX29 TMEM135
MCUB ALK

Set: hyperinsulinemia
Link: http://jjwanglab.org/gwasdb/gwasdb2/gwasdb2/go_trait/HP:0000842
